GO term: site of double-strand break
Species: Sus scrofa
Database: Gene Ontology annotations
Description: A region of a chromosome at which a DNA double-strand break has occurred. DNA damage signaling and repair proteins accumulate at the lesion to respond to the damage and repair the DNA to form a continuous DNA helix.
Identifier: GO:0035861
Synonyms: site of DSB
Parent terms: is a site of DNA damage
Aspect: cellular component
Evidence codes: IBA biological aspect of ancestor; IEA electronic annotation; ISS sequence or structural similarity

Genes annotated directly (10):
- ATM (ATM serine/threonine kinase): is active in, IEA; ISS
- CGAS (cyclic GMP-AMP synthase): is active in, IBA | located in, ISS; IEA
- HTATSF1 (HIV-1 Tat specific factor 1): is active in, IBA; IEA
- LMNA (lamin A/C): located in, ISS
- MDC1 (mediator of DNA damage checkpoint 1): is active in, IEA; ISS; IBA
- PNKP (polynucleotide kinase 3'-phosphatase): is active in, IEA | located in, IEA
- RFWD3 (ring finger and WD repeat domain 3): colocalizes with, IEA
- UIMC1 (ubiquitin interaction motif containing 1): is active in, IBA; IEA
- VCP (valosin containing protein): located in, IEA; ISS
- ZBTB7A (zinc finger and BTB domain containing 7A): colocalizes with, IEA

Genes annotated directly: is active in, IBA | located in, IEA (15):
- APLF (aprataxin and PNKP like factor)
- MRE11 (MRE11 homolog, double strand break repair nuclease)
- PARP3 (poly(ADP-ribose) polymerase family member 3)
- PAXX (PAXX non-homologous end joining factor)
- POLH (DNA polymerase eta)
- RNF138 (ring finger protein 138)
- RNF169 (ring finger protein 169)
- RNF8 (ring finger protein 8)
- SHLD1 (shieldin complex subunit 1)
- SHLD2 (shieldin complex subunit 2)
- SHLD3 (shieldin complex subunit 3)
- SLF1 (SMC5-SMC6 complex localization factor 1)
- SLF2 (SMC5-SMC6 complex localization factor 2)
- SMC6 (structural maintenance of chromosomes 6)
- TP53BP1 (tumor protein p53 binding protein 1)

Genes annotated directly: located in, IEA (21):
ATF2, H2AX, HELB, HELLS, INTS3, NABP1, NABP2, PARP1, PHF1, PRPF19, RAD50, RIF1, SAMHD1, SIRT7, SMARCAD1, SMARCAL1, SMCHD1, TIMELESS, UFL1, WAS, WRAP53

Genes annotated directly: is active in, IEA (22):
POLL, ASF1A, STK38, NHEJ1, BRCA2, TONSL, SMARCA5, RPA1, RHNO1, RAD54L, RAD54B, RBBP8, POLQ, SIRT6, BRD9, PELI1, DMC1, MMS22L, CHD1L, TOPBP1, MBTD1, KAT5

Genes annotated directly: is active in, IBA (9):
A0A287BQB1 A0A8D0NER3 CNTD1 HUS1 REV1 RPA2 RPA3 WDR70 ZGRF1
